# autosomal recessive congenital ichthyosis

Organism: Homo sapiens
Source: Rat Genome Database disease ontology annotations
Evidence codes: IAGP association of genotype and phenotype; TAS traceable author statement

An ichthyosis that is characterized by autosomal recessive inheritance and abnormal skin scaling over the whole body due to a defect in keratinization.

Genes annotated directly (15):
- ABCA12 (ATP binding cassette subfamily A member 12): IAGP from ClinVar; IAGP from ClinVar PMID:16007253; IAGP from ClinVar PMID:19262603; 5 more
- ALOX12B (arachidonate 12-lipoxygenase, 12R type): IAGP from ClinVar; IAGP from ClinVar PMID:16116617; IAGP from ClinVar PMID:18347291; 4 more
- ALOXE3 (arachidonate epidermal lipoxygenase 3): IAGP from ClinVar; IAGP from ClinVar PMID:11773004; IAGP from ClinVar PMID:16116617; 1 more
- CERS3 (ceramide synthase 3): IAGP from ClinVar PMID:28875980
- CYP4F22 (cytochrome P450 family 4 subfamily F member 22): IAGP from ClinVar; IAGP from ClinVar PMID:16436457; IAGP from ClinVar PMID:30600594; 1 more
- EBP (EBP cholestenol delta-isomerase): TAS PMID:12668600
- ERCC2 (ERCC excision repair 2, TFIIH core complex helicase subunit): IAGP PMID:9195225
- NIPAL4 (NIPA like domain containing 4): IAGP from ClinVar; IAGP from ClinVar PMID:15317751; IAGP from ClinVar PMID:17557927
- NSDHL (NAD(P) dependent 3-beta-hydroxysteroid dehydrogenase NSDHL): TAS PMID:12668600
- PIEZO2 (piezo type mechanosensitive ion channel component 2): IAGP from ClinVar PMID:25741868
- PNPLA1 (patatin like domain 1, omega-hydroxyceramide transacylase): IAGP from ClinVar; IAGP from ClinVar PMID:22246504; IAGP from ClinVar PMID:25741868; 3 more
- SDR9C7 (short chain dehydrogenase/reductase family 9C member 7): IAGP from ClinVar PMID:25741868; IAGP from ClinVar PMID:31633189
- SLC27A4 (solute carrier family 27 member 4): IAGP from ClinVar; IAGP from ClinVar PMID:19631310
- STS (steroid sulfatase): IAGP from ClinVar PMID:25741868
- TGM1 (transglutaminase 1): IAGP from ClinVar; IAGP from ClinVar PMID:10694685; IAGP from ClinVar PMID:10914678; 8 more

Genes annotated directly: IAGP from ClinVar (5):
- CARMIL2 (capping protein regulator and myosin 1 linker 2)
- CIC (capicua transcriptional repressor)
- ELOVL4 (ELOVL fatty acid elongase 4)
- MEFV (MEFV innate immunity regulator, pyrin)
- UGCG (UDP-glucose ceramide glucosyltransferase)

Further genes annotated to more specific terms (15):
ABHD5, AP1B1, CASP14, CST6, GBA1, KRT1, KRT10, LIPN, PIGA, PNPLA2, PRSS8, SPINK5, ST14, SULT2B1, TNNT2

Identifier: DOID:0060655
Synonyms: alligator skin; ARCI; congenital ichthyosiform erythroderma; congenital ichthyosiform erythroderma, dry type; congenital ichthyosiform erythrodermas; congenital ichthyosiform erythroderma, wet type
Parent terms: is a autosomal recessive disease; is a physical disorder; is a ichthyosis; is a Genetic Skin Diseases
Child terms with annotated genes: Netherton syndrome (3); Chanarin-Dorfman syndrome (2); autosomal recessive congenital ichthyosis 1 (7); autosomal recessive congenital ichthyosis 2 (2); autosomal recessive congenital ichthyosis 3 (1); autosomal recessive congenital ichthyosis 4A (1); autosomal recessive congenital ichthyosis 4B (4); autosomal recessive congenital ichthyosis 5 (1); autosomal recessive congenital ichthyosis 6 (1); autosomal recessive congenital ichthyosis 8 (1); autosomal recessive congenital ichthyosis 9 (1); autosomal recessive congenital ichthyosis 10 (1); autosomal recessive congenital ichthyosis 11 (1); autosomal recessive congenital ichthyosis 13 (1); autosomal recessive congenital ichthyosis 14 (1); CHILD syndrome (1); Autosomal Recessive Congenital Ichthyosis 12 (1); Reticular Erythrokeratoderma (2)
